# THAP10 (THAP domain containing 10)

Organism: Homo sapiens
Source: ChEA3 tissue library, upper GI
Content: genes co-expressed with the factor in samples of this tissue

Co-expressed genes (300):
ARMC12, ST13P21, CTD-2213F21.1, DNM1P34, RLBP1, OR7E104P, PPP1R2P4, RTP4, TMEM132C, RPS2P4, RP11-228M15.1, C9, RPS3AP42, RP11-56B16.2, PRADC1, EIF4A1P2, PTPDC1, RANBP6, CDH19, TRPC4, GLUD1P3, EGFLAM, RP11-638L3.4, TERF1P4, RBL1,
EXOC8, SASS6, MYCN, RIMBP3B, TXNDC16, TIPE3, ARHGEF1, SYN3, MPZ, AC027612.3, NEURL3, OLFML2A, GOLGA8T, GLB1, RP11-791G16.2, TMEM50B, LCK, MRGPRF, MEGF10, TGIF2, COLQ, ARMCX5, LRRC45, PTN, STK11IP,
RIMBP3, RP11-382A20.3, AC006014.8, RPS4XP1, APPL2, PPP1R3E, RP11-214N15.5, RPL27AP, IFT81, LRRTM4, ARSF, ARID2, KCNH8, PRAMEF19, LPL, THUMPD1, G6PC3, SMIM5, SYT10, RNASEH2A, PACRGL, GVQW1, ADGRF3, ZMAT1, GMNN,
SNRPCP8, RP11-317G22.2, RP11-200A13.2, DUTP8, TLE1P1, H2BC27P, NMD3P1, CSTL1, INHBE, STEAP1B, RP11-624J6.2, TFB1M, GOLGA8N, C11orf24, MRPS17P1, RP11-463O9.1, HDX, GTF2H4, ZNF81, TRAIP, CTNNAL1, METTL23, COL20A1, EZH2, CTD-3035D6.1,
OCA2, RPL35AP35, PSMA2P3, MCRIP2P1, TMEM201, KCNQ2, GPR83, MCOLN1, PPIL4, BTK, RNF167, PIGF, EIF2S3B, LINGO1, ATAD2, SLITRK1, LIG1, VDAC1P8, RP11-83A24.1, AP000721.4, ARHGAP39, FAP, BLACE, CGRRF1, CENPI,
SNRPD1, SEC61A2, BAAT, RBM43, YY1, ACOX2, AC009060.2, RUSC1, ARMCX2, MYO3A, DLX1, FBXO41, GTPBP2, CTD-2302E22.1, OIP5, RPL21P1, RPL9P18, RPS4XP16, ZNF736P9Y, ZNF345, RNF145, SERPINE2, ABI2, VPS33B, MTCO2P2,
C4orf46, PCDHGC3, HEY2, TTLL5, ZCCHC17, FKBPL, MED9, TRPC3, UBBP1, COG5, RP11-455G16.1, NELFE, RPL36AP51, ANKRD26P3, SLC19A1, ST3GAL6, DCLK2, RP11-404P21.8, AGPAT4, RP6-159A1.2, RP11-364B14.3, LIN7B, MPV17L2, RAB32, LRR1,
C1QTNF9B, ASAP1, ZACN, ASIC3, ATP1A2, GYG2, BFAR, ARID3B, MACROH2A1, DIP2C-AS1, CATSPERQ, PON3, MAK, E2F7, BRCA2, CTB-134H23.2, DPY19L3, DDX11L9, GAPDHP64, AC011043.1, LRRN3, GUCY1A2, HIF3A, RASGRF1, SSX5,
PCDHB18P, FAM156A, RAB30, OAF, CD180, CDR2L, ACTL6B, RPL23AP23, FAM86B1, RP11-389O22.4, EDNRB, EXO1, XCR1, RP11-366L18.1, RP11-490K7.4, HADH, GGH, C11orf98, PRKAB2, HSPBP1, IPO9, PDE6C, KCNA3, RP11-23E10.4, FNBP1P1,
HCN3, ST3GAL5, MRPL30, TMEM243, NCOA2, RP11-766F14.2, PARP2, AOX2P, TUBB, PXDN, RP11-80I15.1, NFYC, SPDYE12, CDH12, PASK, GLDN, RP11-1070B7.1, LSM12P1, RNF170, HARS1, RFC3, SLC10A4, CWF19L2, HAGHL, H3P36,
ZNF35, MCUB, KCNC2, RAD9B, PPOX, STAMBPL1, ADGRG6, OGA, RP11-343H5.4, ZSWIM5, FHIT, ERLEC1P1, NPAP1P3, HSPB1P1, SLC39A8, CDH12P1, CDH12P3, RP11-974F13, APBB1, MLC1, PZP2P, PLA2G2D, PAQR6, KRABD2, DBF4,
TLCD4-RWDD3, YIPF5, RP11-163O19.16, UXS1, RP11-680E19.1, DDX50, TCF25, RPL22P22, RP6-218J18.2, CCDC127, LMX1B, METRN, TAS2R18P, INCENP, SERPINB9, ENPP3, RP11-402J6.3, GAD1, ASL, SNRPGP15, DTYMK, RP11-974F13.1, FBXO22, SLC6A12, LZTS1
